Organism: Homo sapiens
Source: miEAA, GO Annotations indirect mature

microRNAs (10):
hsa-miR-1204, hsa-miR-125b-5p, hsa-miR-132-5p, hsa-miR-196a-5p, hsa-miR-24-3p, hsa-miR-4252, hsa-miR-4679, hsa-miR-4701-5p, hsa-miR-588, hsa-miR-98-5p

microRNA set: sequestering of zinc ion (GO:0032119)
